Organism: Homo sapiens
Source: GTRD 20.06 (part 4 of 4)
Method: at least one ChIP-seq meta-cluster of the factor in the promoter, -1000 to +100 bp from the transcription start site

Bound genes, continued:
RIOX1, RIOX2, RIPK1, RIPK2, RIPK4, RIPOR1, RIPOR3, RIT1, RLF, RLIG1, RLIM, RMC1, RMDN1, RMDN2, RMDN3, RMI1, RMND1, RMND5A, RMND5B, RMP24, RMP64, RN7SK, RN7SKP114, RN7SKP168, RN7SKP175,
RN7SKP190, RN7SKP192, RN7SKP241, RN7SKP4, RN7SKP50, RN7SL1, RN7SL2, RN7SL346P, RN7SL371P, RN7SL413P, RN7SL443P, RN7SL446P, RN7SL521P, RN7SL525P, RN7SL531P, RN7SL555P, RN7SL678P, RN7SL69P, RN7SL708P, RN7SL741P, RN7SL75P, RN7SL774P, RN7SL832P, RNA5SP146, RNA5SP155,
RNA5SP21, RNA5SP283, RNA5SP324, RNA5SP44, RNA5SP463, RNA5SP493, RNA5SP96, RNASE2, RNASE4, RNASEH2A, RNASEH2B, RNASEH2C, RNASEK, RNASEK-C17orf49, RNASET2, RND1, RND2, RNF10, RNF103, RNF103-CHMP3, RNF11, RNF111, RNF113A, RNF114, RNF115,
RNF121, RNF123, RNF128, RNF13, RNF130, RNF139, RNF139-DT, RNF141, RNF144B, RNF145, RNF146, RNF149, RNF151, RNF166, RNF167, RNF168, RNF169, RNF170, RNF181, RNF182, RNF185, RNF187, RNF19A, RNF19B, RNF20,
RNF207, RNF212, RNF213, RNF213-AS1, RNF215, RNF216, RNF220, RNF225, RNF24, RNF25, RNF31, RNF32, RNF32-DT, RNF34, RNF38, RNF39, RNF4, RNF40, RNF41, RNF43, RNF44, RNF5, RNF6, RNF7, RNFT1,
RNFT1-DT, RNFT2, RNGTT, RNH1, RNMT, RNPEP, RNPEPL1, RNPS1, RNU1-1, RNU1-108P, RNU1-132P, RNU1-142P, RNU1-67P, RNU11, RNU2-17P, RNU2-2, RNU2-52P, RNU2-63P, RNU4-2, RNU4-59P, RNU4-92P, RNU4ATAC, RNU4ATAC11P, RNU5A-1, RNU5D-1,
RNU5E-1, RNU5E-4P, RNU5E-6P, RNU5F-1, RNU6-1216P, RNU6-1276P, RNU6-12P, RNU6-135P, RNU6-169P, RNU6-2, RNU6-218P, RNU6-313P, RNU6-323P, RNU6-437P, RNU6-55P, RNU6-563P, RNU6-7, RNU6-784P, RNU6-8, RNU6-800P, RNU6-813P, RNU6-9, RNU6-925P, RNU6-939P, RNU6ATAC,
RNU6ATAC32P, RNU7-1, RNU7-124P, RNU7-27P, RNU7-55P, RNU7-79P, RNVU1-14, RNVU1-15, RNVU1-18, RNVU1-19, RNVU1-2, RNVU1-21, RNVU1-22, RNVU1-24, RNVU1-26, RNVU1-27, RNVU1-28, RNVU1-2A, RNVU1-3, RNVU1-4, RNVU1-6, RNY1, RNY3P11, RNY4, RNY4P10,
RO60, ROBO1, ROBO4, ROCK1, ROCK2, ROM1, ROMO1, ROPN1L, ROR1-AS1, RORA, RORC, RP9, RP9P, RPA1, RPA2, RPA3, RPAIN, RPAP1, RPAP2, RPAP3, RPF2, RPGRIP1, RPGRIP1L, RPH3AL, RPIA,
RPL10, RPL10A, RPL11, RPL12, RPL13, RPL13A, RPL14, RPL15, RPL17, RPL17-C18orf32, RPL17P41, RPL18, RPL18A, RPL19, RPL21, RPL21P122, RPL22, RPL22L1, RPL23, RPL23A, RPL23AP18, RPL23AP5, RPL23AP7, RPL23AP77, RPL23AP8,
RPL23AP82, RPL24, RPL26, RPL26L1, RPL26L1-AS1, RPL27, RPL27A, RPL28, RPL29, RPL3, RPL30, RPL31, RPL31P43, RPL32, RPL32P3, RPL34, RPL34-DT, RPL35, RPL35A, RPL35AP17, RPL36, RPL36A, RPL36A-HNRNPH2, RPL36AL, RPL36P10,
RPL37, RPL37A, RPL37A-DT, RPL38, RPL39, RPL39L, RPL4, RPL41, RPL4P6, RPL5, RPL6, RPL6P25, RPL7, RPL7A, RPL7P25, RPL8, RPL8P5, RPL9, RPL9P14, RPLP0, RPLP1, RPLP2, RPLP2P4, RPN1, RPP14,
RPP21, RPP40, RPPH1, RPRD2, RPRM, RPS10, RPS10-NUDT3, RPS10P1, RPS11, RPS12, RPS13, RPS14, RPS15, RPS15A, RPS15AP29, RPS16, RPS17, RPS18, RPS19, RPS19BP1, RPS2, RPS20, RPS20P31, RPS21, RPS21-DT,
RPS23, RPS23P3, RPS24, RPS25, RPS26, RPS27, RPS27A, RPS27AP6, RPS27L, RPS28, RPS29, RPS2P36, RPS3, RPS3A, RPS4X, RPS5, RPS6, RPS6KA2, RPS6KA4, RPS6KA5, RPS6KB1, RPS6KB2, RPS6KC1, RPS7, RPS8,
RPS9, RPSA, RPSAP31, RPTOR, RPUSD2, RPUSD3, RPUSD4, RRAGA, RRAGC, RRAGC-DT, RRAS, RRAS2, RRBP1, RREB1, RRM2, RRM2B, RRN3, RRP1, RRP12, RRP15, RRP1B, RRP36, RRP7A, RRP7BP, RRP8,
RRP9, RSAD1, RSAD2, RSBN1, RSBN1L, RSF1, RSL1D1, RSL24D1, RSPH3, RSPO1, RSPRY1, RSRC1, RSRC2, RSRP1, RSU1, RTBDN-AS1, RTCA, RTEL1, RTF1, RTF2, RTKN, RTKN2, RTL10, RTN2, RTN4,
RTN4R, RTRAF, RTTN, RUBCN, RUFY1, RUFY2, RUFY3, RUNDC1, RUNDC3A, RUNX1T1, RUSC1, RUSC2, RUSF1, RUSF1-DT, RUVBL1, RUVBL2, RWDD1, RWDD2A, RWDD2B, RWDD3, RWDD3-DT, RWDD4, RXFP1, RXRA, RXRB,
S100A1, S100A11, S100A13, S100A16, S100A9, S100P, S100PBP, S100Z, SAAL1, SAC3D1, SACK1A, SACK1D, SACK1E, SACK1F, SACK1H, SACM1L, SACS, SAE1, SAFB, SAFB2, SALL1, SALL2, SALL4, SAMD13, SAMD4A,
SAMD4B, SAMD8, SAMMSON, SAMSN1, SAMSN1-AS1, SAMTOR, SANBR, SAP130, SAP18, SAP30, SAP30-DT, SAP30BP, SAP30L, SAP30L-AS1, SAPCD2, SAR1A, SAR1B, SARAF, SARDH, SARNP, SARS1, SARS2, SART1, SAT1, SAT1-DT,
SAT2, SAV1, SAXO1, SAXO2, SAXO5, SAXO6, SAYSD1, SBDS, SBDSP1, SBF1, SBF2, SBF2-AS1, SBNO1, SBNO1-AS1, SBNO2, SC5D, SCAANT1, SCAF1, SCAF11, SCAF4, SCAF8, SCAMP1, SCAMP1-AS1, SCAMP2, SCAMP4,
SCAND3, SCAP, SCAPER, SCARB1, SCARNA16, SCARNA2, SCAT2, SCAT8, SCD, SCFD1, SCFD2, SCG5, SCIRT, SCLT1, SCLY, SCMH1, SCMH1-DT, SCML1, SCML2, SCN1B, SCN4A, SCN4B, SCN8A, SCN9A, SCNN1D,
SCO1, SCP2, SCRIB, SCRN1, SCRN2, SCYL1, SCYL2, SCYL3, SDAD1, SDAD1P1, SDC1, SDC2, SDC4, SDCBP, SDCCAG8, SDE2, SDF2, SDF4, SDHA, SDHAF1, SDHAF3, SDHAF4, SDHAP1, SDHAP3, SDHAP4,
SDHB, SDHC, SDHD, SDR42E2, SDSL, SEC11A, SEC13, SEC14L1, SEC14L4, SEC14L5, SEC1P, SEC22B, SEC22C, SEC23A, SEC23A-AS1, SEC23IP, SEC24A, SEC24B, SEC24B-AS1, SEC24C, SEC24D, SEC31A, SEC61A2, SEC61B, SEC62,
SEC63, SECISBP2, SECISBP2L, SECTM1, SEH1L, SEL1L, SEL1L3, SELENBP1, SELENOF, SELENOH, SELENOI, SELENOOLP, SELENOP, SELENOT, SELENOW, SEM1, SEMA3B, SEMA3G, SEMA4B, SEMA4C, SEMA4D, SEMA4G, SEMA6C, SEMA7A, SENCR,
SENP1, SENP2, SENP3, SENP5, SENP6, SENP7, SENP8, SEPHS1, SEPSECS, SEPTIN1, SEPTIN11, SEPTIN2, SEPTIN5, SEPTIN7, SEPTIN7-DT, SEPTIN7P13, SEPTIN7P2, SEPTIN7P9, SEPTIN8, SEPTIN9, SERAC1, SERBP1, SERF2, SERGEF, SERINC1,
SERINC4, SERINC5, SERP1, SERPINA1, SERPINA11, SERPINA4, SERPINA5, SERPINA6, SERPINA7, SERPINB1, SERPINB6, SERPINB8, SERPINB9, SERPINC1, SERPINE1, SERPINF1, SERPINF2, SERPINH1, SERPINI1, SERTAD1, SERTAD2, SERTAD3, SERTAD3-AS1, SESN1, SESN2,
SESTD1, SET, SETBP1, SETBP1-DT, SETD1B, SETD2, SETD3, SETD4, SETD5, SETD6, SETD9, SETDB1, SETDB2, SETX, SEZ6L2, SF1, SF3A1, SF3A2, SF3A3, SF3B1, SF3B2, SF3B3, SF3B4, SF3B5, SF3B6,
SFMBT1, SFPQ, SFR1, SFRP5, SFT2D1, SFT2D2, SFT2D3, SFXN2, SFXN5, SGCE, SGIP1, SGK1, SGK3, SGMS1, SGO1, SGO2, SGPL1, SGPP1, SGSM3, SGTA, SGTB, SH2B1, SH2B2, SH2B3, SH2D2A,
SH2D4A, SH2D6, SH2D7, SH3BGR, SH3BGRL3, SH3BP1, SH3BP2, SH3BP4, SH3BP5L, SH3D19, SH3GL1, SH3GLB1, SH3GLB2, SH3KBP1, SH3PXD2B, SH3TC1, SH3YL1, SHANK2, SHARPIN, SHB, SHBG, SHC1, SHC2, SHC4, SHCBP1,
SHF, SHFL, SHH, SHKBP1, SHLD1, SHLD2, SHMT1, SHMT2, SHOC2, SHPK, SHPRH, SHQ1, SHROOM1, SHTN1, SIAE, SIAH1, SIDT2, SIGLECL1, SIK2, SIK3, SIKE1, SIL1, SIN3A, SIN3B, SINHCAF,
SIPA1, SIPA1L1, SIRAL1, SIRAL2, SIRPA, SIRPB2, SIRPB3P, SIRPG, SIRT1, SIRT2, SIRT3, SIRT4, SIRT5, SIRT7, SIVA1, SIX5, SKA1, SKA2, SKA3, SKAP2, SKI, SKIC3, SKIC8, SKIDA1, SKIL,
SKOR1-AS1, SKP1, SKP2, SLBP, SLC10A3, SLC10A7, SLC11A2, SLC12A4, SLC12A5, SLC12A5-AS1, SLC12A6, SLC12A8, SLC12A9, SLC13A3, SLC13A4, SLC13A5, SLC14A1, SLC15A2, SLC15A4, SLC16A1, SLC16A10, SLC16A3, SLC16A5, SLC16A6, SLC16A7,
SLC16A9, SLC17A2, SLC17A5, SLC17A9, SLC18B1, SLC19A2, SLC1A4, SLC1A5, SLC20A1, SLC22A11, SLC22A17, SLC22A23, SLC22A3, SLC22A31, SLC22A5, SLC23A1, SLC24A1, SLC25A1, SLC25A10, SLC25A12, SLC25A13, SLC25A14, SLC25A15, SLC25A16, SLC25A17,
SLC25A18, SLC25A20, SLC25A21, SLC25A22, SLC25A23, SLC25A25, SLC25A28, SLC25A29, SLC25A3, SLC25A32, SLC25A33, SLC25A36, SLC25A37, SLC25A39, SLC25A4, SLC25A40, SLC25A43, SLC25A45, SLC25A46, SLC25A5, SLC25A5-AS1, SLC25A51, SLC25A6, SLC26A1, SLC26A10P,
SLC26A2, SLC27A1, SLC27A3, SLC27A5, SLC27A6, SLC28A2-AS1, SLC29A2, SLC29A3, SLC2A1, SLC2A1-DT, SLC2A10, SLC2A13, SLC2A14, SLC2A3, SLC2A4, SLC2A4RG, SLC2A9, SLC2A9-AS1, SLC30A1, SLC30A10, SLC30A3, SLC30A5, SLC30A6, SLC30A6-DT, SLC30A7,
SLC30A9, SLC31A1, SLC31A2, SLC33A1, SLC33A2, SLC34A1, SLC34A2, SLC34A3, SLC35A1, SLC35A2, SLC35A3, SLC35A5, SLC35B2, SLC35C1, SLC35D1, SLC35D2, SLC35E1, SLC35F5, SLC35F6, SLC35G1, SLC35H1, SLC36A4, SLC37A3, SLC38A1, SLC38A10,
SLC38A11, SLC38A2, SLC38A3, SLC38A4-AS1, SLC38A5, SLC38A6, SLC38A9, SLC39A10, SLC39A11, SLC39A13, SLC39A14, SLC39A3, SLC39A4, SLC39A6, SLC39A7, SLC39A8, SLC39A9, SLC3A2, SLC40A1, SLC41A1, SLC41A3, SLC41A3-AS1, SLC43A1, SLC43A2, SLC43A3,
SLC44A1, SLC44A2, SLC45A3, SLC45A4, SLC46A1, SLC47A1, SLC48A1, SLC49A3, SLC49A4, SLC4A1AP, SLC4A2, SLC4A7, SLC50A1, SLC51B, SLC52A2, SLC5A3, SLC5A6, SLC5A9, SLC60A2, SLC60A2-DT, SLC61A1, SLC66A1, SLC66A2, SLC66A3, SLC67A1,
SLC67A2, SLC6A11, SLC6A12, SLC6A15, SLC6A4, SLC6A6, SLC6A8, SLC71A1, SLC71A2, SLC75A1, SLC7A11, SLC7A2, SLC7A5, SLC7A6, SLC7A6OS, SLC7A7, SLC8A2, SLC8B1, SLC9A1, SLC9A3-OT1, SLC9A3P2, SLC9A5, SLC9A6, SLC9B1, SLC9B2,
SLCO2A1, SLCO4A1, SLEAR, SLF1, SLF2, SLK, SLMAP, SLPI, SLTM, SLU7, SLX4, SLX4IP, SLX9, SMAD1, SMAD3, SMAD3-AS1, SMAD4, SMAD5, SMAD6, SMAD7, SMAGP, SMAP1, SMARCA1, SMARCA2, SMARCA5,
SMARCAD1, SMARCAD1-DT, SMARCAL1, SMARCB1, SMARCC1, SMARCC2, SMARCD1, SMARCD2, SMARCD3, SMARCE1, SMC1A, SMC2, SMC3, SMC4, SMC6, SMCHD1, SMCO4, SMCR8, SMG1, SMG1P1, SMG1P3, SMG1P5, SMG5, SMG6, SMG7,
SMG7-AS1, SMG8, SMG9, SMIM1, SMIM10L1, SMIM12, SMIM13, SMIM14, SMIM14-DT, SMIM15, SMIM2-AS1, SMIM20, SMIM24, SMIM28, SMIM30, SMIM5, SMIM7, SMLR1, SMNDC1, SMO, SMOC1, SMOX, SMPD1, SMPD2, SMPD4,
SMS, SMU1, SMUG1, SMURF1, SMURF2, SMYD2, SMYD3, SMYD4, SNAI1, SNAI3-AS1, SNAP23, SNAP29, SNAP47, SNAPC4, SNAPC5, SNAPIN, SND1, SNF8, SNHG1, SNHG10, SNHG11, SNHG12, SNHG15, SNHG16, SNHG17,
SNHG19, SNHG20, SNHG21, SNHG25, SNHG29, SNHG3, SNHG31, SNHG32, SNHG33, SNHG4, SNHG5, SNHG7, SNHG8, SNN, SNORA13, SNORA14B, SNORA16A, SNORA21, SNORA24, SNORA26, SNORA41, SNORA48, SNORA50C, SNORA57, SNORA73A,
SNORA78, SNORC, SNORD101, SNORD104, SNORD118, SNORD12B, SNORD12C, SNORD13, SNORD14, SNORD15A, SNORD1C, SNORD20, SNORD25, SNORD26, SNORD27, SNORD3D, SNORD3J, SNORD42B, SNORD43, SNORD45C, SNORD46, SNORD48, SNORD49A, SNORD54, SNORD55,
SNORD58B, SNORD59A, SNORD60, SNORD70, SNORD84, SNORD95, SNRK, SNRNP25, SNRNP27, SNRNP40, SNRNP48, SNRNP70, SNRPA, SNRPA1, SNRPA1-DT, SNRPB, SNRPB2, SNRPC, SNRPD1, SNRPD2, SNRPD3, SNRPF, SNRPF-DT, SNRPG, SNRPN,
SNTB1, SNTB2, SNU13, SNUPN, SNURF, SNX1, SNX10, SNX11, SNX12, SNX13, SNX14, SNX15, SNX19, SNX21, SNX24, SNX25, SNX27, SNX29, SNX3, SNX5, SNX6, SNX8, SNX9, SOBP, SOCS1,
SOCS2, SOCS2-AS1, SOCS3, SOCS3-DT, SOCS4, SOCS5, SOCS7, SOD1, SOD2, SON, SORBS1, SORBS2, SORBS3, SORD, SORL1, SORT1, SOS1, SOS2, SOX13, SOX18, SOX2-OT, SOX5, SOX5-AS1, SOX6, SOX9,
SOX9-AS1, SP1, SP140L, SP2, SP3, SP4, SP5, SPA17, SPACA6, SPAG1, SPAG17, SPAG4, SPAG5, SPAG8, SPATA1, SPATA2, SPATA20, SPATA2L, SPATA31G1, SPATA33, SPATA6, SPATS2, SPC24, SPCS1, SPCS2,
SPCS3, SPCS3-AS1, SPDL1, SPDYA, SPDYC, SPECC1L, SPECC1L-ADORA2A, SPEF2, SPEN, SPESP1, SPG11, SPG21, SPHK1, SPHK2, SPI1, SPIDR, SPIN1, SPIN2B, SPIN3, SPINK4, SPIRE2, SPMAP2L, SPMIP4, SPMIP6, SPMIP8,
SPNS1, SPNS3, SPOCK2, SPON2, SPOP, SPOPL, SPOUT1, SPPL2A, SPPL2B, SPPL3, SPR, SPRED1, SPRED2, SPRING1, SPRTN, SPRY1, SPRY2, SPRY4, SPRYD4, SPRYD7, SPSB1, SPSB3, SPTA1, SPTAN1, SPTB,
SPTBN1, SPTBN4, SPTBN5, SPTLC1, SPTY2D1, SPX, SQLE, SQLE-DT, SQOR, SQSTM1, SRA1, SRARP, SRBD1, SRC, SRCAP, SRCIN1, SRD5A3, SRD5A3-AS1, SREBF1, SREBF2, SREK1, SREK1IP1, SRF, SRFBP1, SRGAP1,
SRGAP2, SRI, SRM, SRP14, SRP14-DT, SRP19, SRP54, SRP68, SRP72, SRP72P2, SRPK1, SRPRA, SRPRB, SRR, SRRD, SRRM1, SRRM2, SRRM2-AS1, SRRM3, SRRM5, SRRT, SRSF1, SRSF10, SRSF11, SRSF2,
SRSF3, SRSF4, SRSF5, SRSF6, SRSF7, SRXN1, SS18, SS18L1, SS18L2, SSB, SSBP1, SSBP2, SSBP3, SSC4D, SSH1, SSH2, SSMEM1, SSNA1, SSR1, SSR2, SSR3, SSR4P1, SSTR5, SSTR5-AS1, SSU72,
SSU72-AS1, SSX2IP, SSX5, ST13, ST18, ST20, ST20-MTHFS, ST3GAL1, ST3GAL2, ST3GAL3, ST3GAL4, ST3GAL6, ST6GAL1, ST6GALNAC4, ST6GALNAC6, ST7L, ST8SIA1, STAG2, STAG3L3, STAG3L4, STAG3L5P, STAM, STAM-DT, STAM2, STAMBP,
STAP2, STAR, STARD10, STARD3, STARD4, STARD5, STARD6, STARD7, STAT1, STAT3, STAT4-AS1, STAT5B, STAT6, STATH, STAU1, STAU2, STAU2-AS1, STC2, STEAP1, STEAP2, STEAP2-AS1, STEAP3, STIM1, STIM1-AS1, STIM2,
STIM2-AS1, STIP1, STK10, STK11, STK11IP, STK16, STK17A, STK17B, STK26, STK3, STK32C, STK35, STK36, STK38, STK38L, STK4, STK4-DT, STK40, STMN1, STMN3, STMP1, STN1, STOM, STOML1, STOML2,
STON2, STOX1, STPG1, STRADA, STRADB, STRAP, STRBP, STRIP1, STRIP2, STRN3, STRN4, STT3A, STT3A-AS1, STT3B, STUB1, STUB1-DT, STX10, STX12, STX16, STX16-NPEPL1, STX18, STX18-AS1, STX1A, STX1B, STX3,
STX4, STX6, STX7, STX8, STXBP1, STXBP2, STXBP3, STXBP4, STXBP5-AS1, STYX, STYXL1, SUB1, SUCLG1, SUCO, SUFU, SUGCT, SUGP1, SUGP2, SUGT1, SUGT1-DT, SULT1A1, SULT1A2, SULT2A1, SUMF2, SUMO1,
SUMO2, SUMO3, SUN1, SUN2, SUPT3H, SUPT4H1, SUPT5H, SUPT6H, SUPT7L, SUPV3L1, SURF1, SURF2, SUSD1, SUSD2, SUSD6, SUV39H1, SUV39H2, SUZ12, SVBP, SVIL, SVIP, SVOPL, SWI5, SWSAP1, SWT1,
SYAP1, SYCE2, SYCE3, SYCN, SYCP2L, SYDE2, SYF2, SYMPK, SYN3, SYNCRIP, SYNE1, SYNE2, SYNGAP1, SYNGR1, SYNGR2, SYNGR4, SYNJ1, SYNJ2, SYNPO, SYNPO2, SYNRG, SYP, SYS1, SYS1-DBNDD2, SYT11,
SYT5, SYT8, SYTL1, SYTL2, SYVN1, SZRD1, TAB1, TAB2, TAB3, TACC1, TACC2, TACC3, TACO1, TACR1-AS1, TADA1, TADA2B, TADA3, TAF1, TAF10, TAF11, TAF12, TAF13, TAF15, TAF1A, TAF1A-AS1,
TAF1B, TAF1C, TAF1D, TAF2, TAF3, TAF4, TAF5, TAF5L, TAF6L, TAF7, TAF8, TAF9B, TAFA2, TAFAZZIN, TAGAP-AS1, TAGLN2, TAL1, TAMM41, TANC1, TANGO2, TANGO6, TANK, TAOK1, TAOK2, TAOK3,
TARBP1, TARBP2, TARDBP, TARS1, TARS2, TARS3, TAS1R1, TASOR2, TAT-AS1, TATDN1, TATDN2, TATDN3, TAX1BP1, TAX1BP1-AS1, TAX1BP3, TBC1D10B, TBC1D12, TBC1D13, TBC1D14, TBC1D16, TBC1D17, TBC1D19, TBC1D2, TBC1D20, TBC1D22A,
TBC1D22B, TBC1D24, TBC1D31, TBC1D32, TBC1D4, TBC1D9, TBC1D9B, TBCA, TBCB, TBCC, TBCCD1, TBCD, TBK1, TBKBP1, TBL1X, TBL1XR1, TBL2, TBP, TBPL1, TBX3, TBX6, TBXAS1, TCAF1, TCAIM, TCEA1,
TCEA2, TCEA3, TCEAL8, TCEANC, TCF12, TCF25, TCF3, TCF4, TCF7, TCFL5, TCIM, TCIRG1, TCN1, TCP1, TCP11L2, TCTA, TCTN1, TDG, TDP1, TDP2, TDRD10, TDRD3, TDRG1, TDRKH, TDRKH-AS1,
TDRP, TEAD3, TEAD4, TEC, TECPR1, TECPR2, TECR, TEDC1, TEDC2, TEF, TEFM, Telomerase-vert, TEN1, TEN1-CDK3, TENM4-AS1, TENT2, TENT4A, TENT4B, TENT5A, TENT5C-DT, TEPSIN, TERC, TERF1, TERF2, TESC,
TESK2, TESMIN, TESPA1, TET1, TET3, TEX10, TEX14, TEX14BP, TEX26-AS2, TEX261, TEX264, TEX41, TEX9, TF, TFAM, TFAP4, TFB1M, TFB2M, TFCP2, TFDP1, TFE3, TFEB, TFEC, TFG, TFIP11,
TFIP11-DT, TFPI, TFPT, TFR2, TFRC, TGDS, TGFB1, TGFB2, TGFBI, TGFBR1, TGFBR2, TGFBR3, TGFBR3L, TGFBRAP1, TGIF1, TGIF2, TGIF2-RAB5IF, TGILR, TGOLN2, TGS1, THADA, THAP1, THAP10, THAP11, THAP2,
THAP5, THAP7, THAP7-AS1, THAP8, THBS1, THBS3, THBS3-AS1, THBS4, THEM4, THNSL1, THOC1, THOC2, THOC5, THOC6, THOP1, THPO, THRAP3, THRB, THSD7A, THTPA, THUMPD1, THUMPD3, THUMPD3-AS1, TIA1, TIAL1,
TICAM1, TICRR, TIGAR, TIGD1, TIGD2, TIGD3, TIGD4, TIGD5, TIGD6, TIGD7, TIMCC, TIMELESS, TIMM10, TIMM10B, TIMM13, TIMM17A, TIMM17B, TIMM23B, TIMM29, TIMM44, TIMM50, TIMM8B, TIMM9, TIMMDC1, TIMP1,
TIMP2, TIMP3, TINAGL1, TINF2, TIPARP, TIPE1, TIRAP, TJAP1, TJP1, TJP2, TJP3, TK1, TK2, TKFC, TKT, TLCD3A, TLCD3B, TLE1, TLE1-DT, TLE2, TLE3, TLE6, TLK2, TLL2, TLN1,
TLN2, TLNRD1, TLR5, TLX2, TM2D1, TM2D2, TM2D3, TM4SF19-AS1, TM7SF2, TM9SF1, TM9SF2, TM9SF3, TMA16, TMBIM1, TMBIM4, TMBIM6, TMC1, TMC5-AS1, TMC6, TMC7, TMC8, TMCC2, TMCC3, TMCO1, TMCO6,
TMED2, TMED3, TMED5, TMED7, TMED7-TICAM2, TMED9, TMEM101, TMEM102, TMEM106A, TMEM11, TMEM11-DT, TMEM114, TMEM116, TMEM120A, TMEM120B, TMEM121, TMEM123, TMEM126B, TMEM127, TMEM128, TMEM129, TMEM131L, TMEM132B, TMEM134, TMEM135,
TMEM138, TMEM145, TMEM147, TMEM147-AS1, TMEM14B, TMEM14B-DT, TMEM14C, TMEM150A, TMEM150B, TMEM154, TMEM161A, TMEM161B, TMEM161B-DT, TMEM165, TMEM167A, TMEM167B, TMEM169, TMEM170B, TMEM177, TMEM179B, TMEM18, TMEM18-DT, TMEM182, TMEM183A, TMEM184C,
TMEM187, TMEM191A, TMEM192, TMEM198, TMEM198B, TMEM203, TMEM205, TMEM208, TMEM209, TMEM214, TMEM216, TMEM217, TMEM218, TMEM220, TMEM220-AS1, TMEM221, TMEM222, TMEM223, TMEM232, TMEM234, TMEM242, TMEM245, TMEM248, TMEM25, TMEM253,
TMEM254, TMEM256, TMEM258, TMEM259, TMEM263, TMEM263-DT, TMEM267, TMEM30A-DT, TMEM33, TMEM35B, TMEM37, TMEM38A, TMEM38B, TMEM39A, TMEM39B, TMEM40, TMEM41A, TMEM41B, TMEM42, TMEM43, TMEM44, TMEM45A, TMEM45B, TMEM50A, TMEM50B,
TMEM51, TMEM53, TMEM60, TMEM62, TMEM63A, TMEM63B, TMEM64, TMEM65, TMEM68, TMEM69, TMEM70, TMEM72-AS1, TMEM79, TMEM80, TMEM87A, TMEM87B, TMEM8B, TMEM9, TMEM91, TMEM94, TMIGD3, TMOD3, TMPO, TMPOP2, TMPPE,
TMSB10, TMSB4X, TMTC3, TMUB1, TMUB2, TMX1, TMX2, TMX2-CTNND1, TMX3, TMX4, TNFAIP3, TNFAIP6, TNFAIP8, TNFRSF10A, TNFRSF10A-DT, TNFRSF10B, TNFRSF10C, TNFRSF10D, TNFRSF12A, TNFRSF19, TNFRSF1A, TNFRSF21, TNFSF12, TNFSF12-TNFSF13, TNFSF13,
TNFSF13B, TNFSF4, TNFSF9, TNIK, TNIP1, TNIP2, TNK1, TNK2, TNKS2-DT, TNNC2, TNNT2, TNPO1, TNPO2, TNPO3, TNRC18, TNRC6A, TNRC6B, TNRC6C, TNS1, TNS2, TNS2-AS1, TOB1, TOB1-AS1, TOB2, TOE1,
TOM1, TOM1L1, TOM1L2, TOMM20, TOMM22, TOMM34, TOMM40L, TOMM5, TOMM6, TOMM7, TOMM70, TONSL, TOP1, TOP1MT, TOP2A, TOP2B, TOP3A, TOP3B, TOP6BL, TOPBP1, TOR1A, TOR1AIP1, TOR1AIP2, TOR1B, TOR2A,
TOR3A, TOR4A, TOX3, TOX4, TP53, TP53BP1, TP53BP2, TP53I13, TP53I3, TP53RK, TP53TG1, TPCN1, TPCN2, TPD52L2, TPI1, TPI1P2, TPK1, TPM1, TPM3, TPM3P9, TPM4, TPMT, TPP1, TPPP3, TPR,
TPRA1, TPRKB, TPRN, TPST1, TPT1, TRA2A, TRA2B, TRABD, TRADD, TRAF2, TRAF3IP2, TRAF3IP2-AS1, TRAF4, TRAF6, TRAF7, TRAFD1, TRAIP, TRAJ23, TRAK1, TRAK2, TRAM1, TRAM2, TRAM2-AS1, TRAP1, TRAPPC10,
TRAPPC12, TRAPPC14, TRAPPC2B, TRAPPC2L, TRAPPC4, TRAPPC5, TRAPPC6A, TRAPPC6B, TRAPPC9, TRCR1, TRDMT1, TREM1, TRIAP1, TRIB1, TRIB3, TRIM13, TRIM15, TRIM16, TRIM2, TRIM22, TRIM24, TRIM25, TRIM26, TRIM27, TRIM28,
TRIM29, TRIM3, TRIM33, TRIM35, TRIM37, TRIM4, TRIM45, TRIM46, TRIM47, TRIM56, TRIM58, TRIM6, TRIM6-TRIM34, TRIM62, TRIM65, TRIM69, TRIM74, TRIM8, TRIP10, TRIP11, TRIP12, TRIP4, TRIQK, TRIR, TRIT1,
TRMT1, TRMT10A, TRMT10B, TRMT10BP1, TRMT10C, TRMT11, TRMT112, TRMT1L, TRMT2A, TRMT44, TRMT6, TRMT61B, TRMU, TRNAU1AP, TRNP1, TRO, TROAP, TRPC1, TRPC4, TRPC4AP, TRPM2, TRPM4, TRPM7, TRPS1, TRPV2,
TRUB1, TRUB2, TSACC, TSC1, TSC22D1, TSC22D1-AS1, TSC22D4, TSEN15, TSEN34, TSEN54, TSFM, TSG101, TSGA10, TSHZ1, TSKU, TSKU-AS1, TSLIG1, TSLIG3B, TSN, TSNARE1, TSNAX, TSNAX-DISC1, TSNAX-DT, TSNAXIP1, TSPAN10,
TSPAN14, TSPAN17, TSPAN19, TSPAN31, TSPAN33, TSPAN4, TSPAN9, TSPOAP1, TSPOAP1-AS1, TSPYL1, TSPYL2, TSR1, TSR2, TSR3, TSSC2, TSSC4, TSSK6, TST, TSTD2, TSTD3, TTBK2, TTC1, TTC12, TTC12-DT, TTC13,
TTC14, TTC14-DT, TTC16, TTC17, TTC19, TTC21A, TTC23, TTC27, TTC28, TTC3, TTC31, TTC32, TTC36-AS1, TTC38, TTC39A, TTC39C, TTC39C-AS1, TTC4, TTC41P, TTC7A, TTC7B, TTC9C, TTF1, TTI2, TTK,
TTL, TTLL12, TTLL13, TTLL2, TTLL4, TTLL5, TTPAL, TTR, TTYH1, TTYH2, TUBA1B, TUBA1C, TUBA3FP, TUBA4A, TUBB, TUBB2A, TUBB3, TUBB4B, TUBB6, TUBBP6, TUBD1, TUBG2, TUBGCP2, TUBGCP3, TUBGCP4,
TUBGCP6, TUFM, TUFT1, TULP3, TULP4, TUSC2, TUT1, TUT7, TVP23B, TVP23C, TVP23C-CDRT4, TWIST2, TWSG1, TWSG1-DT, TXLNA, TXLNG, TXLNGY, TXN, TXNDC11, TXNDC12, TXNDC15, TXNDC17, TXNDC9, TXNIP, TXNL1,
TXNL4A, TXNRD1, TXNRD1-AS1, TXNRD2, TXNRD3, TYK2, TYW1, TYW1B, TYW5, TZMP1, U2AF1L4, U2AF2, U2SURP, U2SURP-AS1, U47924.1, U8, U91324.1, UACA, UAP1, UAP1L1, UBA1, UBA2, UBA3, UBA5, UBA52,
UBA7, UBAC1, UBAC2, UBAC2-AS1, UBALD1, UBALD2, UBAP1, UBAP2, UBAP2L, UBASH3A, UBB, UBC, UBE2A, UBE2D1, UBE2D3, UBE2D4, UBE2E1, UBE2E3, UBE2F, UBE2F-SCLY, UBE2G1, UBE2G2, UBE2H, UBE2I, UBE2I-AS1,
UBE2J1, UBE2L3, UBE2M, UBE2N, UBE2O, UBE2Q1, UBE2Q2, UBE2R2, UBE2S, UBE2T, UBE2V1, UBE2V1P4, UBE2V2, UBE2W, UBE2Z, UBE3A, UBE3B, UBE3D, UBE4A, UBE4B, UBFD1, UBIAD1, UBL3, UBL5, UBL7,
UBL7-DT, UBLCP1, UBN1, UBN2, UBOX5, UBP1, UBQLN1, UBQLN2, UBQLN4, UBR1, UBR2, UBR3, UBR4, UBTD1, UBTD2, UBTF, UBXN1, UBXN10, UBXN2A, UBXN2B, UBXN6, UBXN7, UBXN8, UCA1, UCHL3,
UCHL5, UCK2, UCKL1, UCKL1-AS1, UCP2, UEVLD, UFD1, UFD1-AS1, UFL1, UFSP1, UFSP2, UGCG, UGDH, UGDH-AS1, UGGT1, UGGT2, UGP2, UGT2B7, UHMK1, UHRF1, UHRF2, UIMC1, ULBP1, ULK1, ULK3,
UMAD1, UMPS, UNC119, UNC13D, UNC45A, UNC50, UNC79, UNKL, UNKL-AS1, UPF1, UPF3A, UPF3B, UPP1, UQCC1, UQCC2, UQCC3, UQCC4, UQCC5, UQCC6, UQCR10, UQCR11, UQCRB, UQCRC1, UQCRC2, UQCRH,
URB1, URB2, URGCP, URGCP-MRPS24, URI1, URM1, UROC1, UROD, UROS, USB1, USE1, USF1, USF2, USO1, USP1, USP11, USP12, USP14, USP15, USP2, USP2-AS1, USP20, USP21, USP22, USP24,
USP28, USP3, USP3-AS1, USP30, USP31, USP32, USP33, USP34, USP34-DT, USP35, USP36, USP37, USP38, USP38-DT, USP39, USP4, USP40, USP42, USP43, USP45, USP47, USP48, USP5, USP53, USP54,
USP6NL, USP7, USP8, USP9X, USPL1, UTP11, UTP14A, UTP18, UTP20, UTP23, UTP25, UTP3, UTP4, UTP6, UTRN, UTS2B, UVRAG, UVSSA, VAC14, VAMP1, VAMP3, VAMP4, VAMP5, VAMP7, VAMP8,
VANGL1, VAPA, VARS1, VARS2, VASN, VASP, VAT1, VBP1, VCL, VCP, VCPIP1, VCPKMT, VDAC1, VDAC1P13, VDAC2, VDAC3, VEGFA, VEPH1, VEZF1, VEZT, VGLL4, VIL1, VILL, VIM, VIM-AS1,
VIPAS39, VIRMA, VIRMA-DT, VKORC1, VKORC1L1, VMA12, VMA22, VMAC, VMP1, VNN3P, VOPP1, VPS11, VPS13A-AS1, VPS13B, VPS13B-DT, VPS13D, VPS25, VPS26A, VPS28, VPS29, VPS33A, VPS33B, VPS33B-DT, VPS35, VPS37A,
VPS37B, VPS37C, VPS37D, VPS41, VPS45, VPS4A, VPS4B, VPS51, VPS52, VPS53, VPS54, VPS72, VPS8, VPS9D1, VRK1, VRK2, VRK3, VRTN, VSIG10, VSIG10L, VSNL1, VTA1, VTI1A, VWA5A, VWA7,
VWA8, VWA8-AS1, VWC2L, VWCE, VWDE, VXN, WAC, WAPL, WARS1, WAS, WASF1, WASF2, WASF3, WASHC2A, WASHC2C, WASHC2FP, WASHC4, WASHC5, WASL, WASL-DT, WBP2, WBP4, WDCP, WDFY1, WDHD1,
WDPCP, WDR1, WDR11, WDR11-DT, WDR12, WDR18, WDR19, WDR20, WDR24, WDR25, WDR26, WDR31, WDR33, WDR35, WDR35-DT, WDR36, WDR37, WDR4, WDR43, WDR45, WDR45B, WDR46, WDR47, WDR48, WDR55,
WDR59, WDR5B, WDR5B-DT, WDR6, WDR62, WDR7, WDR70, WDR73, WDR74, WDR75, WDR77, WDR81, WDR82, WDR83, WDR83OS, WDR89, WDR90, WDR91, WDR93, WDTC1, WEE1, WEE2-AS1, WFDC3, WHAMM, WHR1,
WIPF2, WIPI1, WIPI2, WIZ, WNK1, WNK2, WNK4, WNT3, WNT9B, WRAP53, WRAP73, WRN, WRNIP1, WSB1, WSB2, WSCD1, WT1-AS, WTAP, WWC1, WWC2, WWC2-AS1, WWOX, WWP2, WWTR1, XAB2,
XBP1, XIAP, XIST, XKR9, XNDC1N, XPA, XPC, XPNPEP1, XPNPEP3, XPO1, XPO5, XPO6, XPO7, XPOT, XPR1, XRCC2, XRCC3, XRCC4, XRCC5, XRCC6, XRN1, XRN2, XRRA1, XTBD1, XXYLT1,
XYLB, XYLT2, YAE1, YAE1-DT, YAF2, YAP1, YARS1, YARS2, YBEY, YBX1, YBX3, YDJC, YEATS2, YIF1A, YIF1B, YIPF1, YIPF2, YIPF3, YIPF5, YIPF6, YJU2, YJU2B, YKT6, YLPM1, YME1L1,
YOD1, YPEL1, YPEL3, YPEL3-DT, YPEL4, YPEL5, YRDC, YTHDC1, YTHDC2, YTHDF1, YTHDF2, YTHDF3, YWHAB, YWHAE, YWHAEP7, YWHAG, YWHAH, YWHAQ, YWHAQP5, YWHAZ, YY1, Y_RNA, Z93930.2, Z93930.3, Z94721.1,
Z98752.4, Z99572.1, ZAR1L, ZBED3, ZBED3-AS1, ZBED4, ZBED5, ZBED5-AS1, ZBED8, ZBED8L, ZBTB1, ZBTB10, ZBTB11, ZBTB11-AS1, ZBTB12, ZBTB14, ZBTB17, ZBTB18, ZBTB2, ZBTB20, ZBTB22, ZBTB24, ZBTB25, ZBTB34, ZBTB35,
ZBTB37, ZBTB39, ZBTB4, ZBTB40, ZBTB41, ZBTB42, ZBTB44, ZBTB44-DT, ZBTB45, ZBTB46, ZBTB48, ZBTB5, ZBTB6, ZBTB7A, ZBTB7B, ZBTB9, ZC2HC1C, ZC3H10, ZC3H11D, ZC3H12A, ZC3H12C, ZC3H13, ZC3H14, ZC3H15, ZC3H3,
ZC3H4, ZC3H6, ZC3H7A, ZC3H7B, ZC3H8, ZC3HAV1, ZC3HC1, ZCCHC14, ZCCHC17, ZCCHC2, ZCCHC24, ZCCHC3, ZCCHC4, ZCCHC7, ZCCHC8, ZCCHC9, ZCRB1, ZCWPW1, ZCWPW2, ZDHHC16, ZDHHC17, ZDHHC18, ZDHHC20, ZDHHC21, ZDHHC24,
ZDHHC3, ZDHHC4, ZDHHC5, ZDHHC6, ZDHHC7, ZDHHC8, ZDHHC8BP, ZDHHC9, ZEB1, ZEB1-AS1, ZEB2, ZEB2-AS1, ZER1, ZFAND1, ZFAND2A, ZFAND2A-DT, ZFAND2B, ZFAND3, ZFAND3-DT, ZFAND4, ZFAND5, ZFAND6, ZFAS1, ZFAT, ZFHX2,
ZFHX4, ZFP1, ZFP14, ZFP2, ZFP30, ZFP36, ZFP36L1, ZFP36L2, ZFP62, ZFP64, ZFP69, ZFP69B, ZFP91, ZFPL1, ZFPM1, ZFPM1-AS1, ZFR, ZFTRAF1, ZFX-AS1, ZFYVE16, ZFYVE19, ZFYVE21, ZFYVE26, ZFYVE27, ZHX2,
ZHX3, ZIC1, ZIM2, ZKSCAN1, ZKSCAN2, ZKSCAN2-DT, ZKSCAN5, ZKSCAN8, ZMAT1, ZMAT2, ZMAT3, ZMAT4, ZMAT5, ZMIZ1, ZMIZ1-AS1, ZMIZ2, ZMPSTE24, ZMYM1, ZMYM3, ZMYM6, ZMYND12, ZMYND15, ZMYND8, ZNF10, ZNF100,
ZNF101, ZNF106, ZNF107, ZNF12, ZNF121, ZNF133, ZNF138, ZNF14, ZNF140, ZNF143, ZNF143-AS1, ZNF148, ZNF16, ZNF160, ZNF165, ZNF174, ZNF175, ZNF18, ZNF181, ZNF189, ZNF19, ZNF200, ZNF202, ZNF205, ZNF207,
ZNF211, ZNF212, ZNF213, ZNF213-AS1, ZNF214, ZNF215, ZNF217, ZNF219, ZNF22-AS1, ZNF221, ZNF224, ZNF226, ZNF227, ZNF23, ZNF230, ZNF230-DT, ZNF233, ZNF234, ZNF24, ZNF248, ZNF250, ZNF251, ZNF252P, ZNF252P-AS1, ZNF253,
ZNF26, ZNF260, ZNF263, ZNF266, ZNF267, ZNF268, ZNF271P, ZNF273, ZNF274, ZNF276, ZNF28, ZNF280A, ZNF280C, ZNF280D, ZNF281, ZNF282, ZNF284, ZNF285, ZNF286A, ZNF292, ZNF296, ZNF3, ZNF30, ZNF300, ZNF304,
ZNF316, ZNF317, ZNF318, ZNF319, ZNF320, ZNF322, ZNF324, ZNF324B, ZNF326, ZNF331, ZNF333, ZNF335, ZNF34, ZNF341, ZNF341-AS1, ZNF343, ZNF346, ZNF347, ZNF354A, ZNF354B, ZNF358, ZNF362, ZNF366, ZNF367, ZNF37BP,
ZNF383, ZNF384, ZNF385A, ZNF385B, ZNF391, ZNF394, ZNF395, ZNF396, ZNF397, ZNF398, ZNF407, ZNF407-AS1, ZNF408, ZNF41, ZNF410, ZNF414, ZNF417, ZNF419, ZNF423, ZNF425, ZNF428, ZNF429, ZNF43, ZNF430, ZNF432,
ZNF436, ZNF436-AS1, ZNF438, ZNF44, ZNF440, ZNF444, ZNF445, ZNF446, ZNF449, ZNF451, ZNF460, ZNF461, ZNF468, ZNF473, ZNF48, ZNF480, ZNF484, ZNF485, ZNF490, ZNF493, ZNF496, ZNF497, ZNF501, ZNF503, ZNF503-AS2,
ZNF510, ZNF511, ZNF511-PRAP1, ZNF512, ZNF512B, ZNF513, ZNF516, ZNF516-AS1, ZNF516-DT, ZNF517, ZNF518A, ZNF521, ZNF524, ZNF525, ZNF526, ZNF527, ZNF529-AS1, ZNF540, ZNF544, ZNF546, ZNF547, ZNF548, ZNF550, ZNF552, ZNF555,
ZNF556, ZNF557, ZNF558, ZNF561, ZNF561-AS1, ZNF562, ZNF563, ZNF564, ZNF565, ZNF566, ZNF569, ZNF56P, ZNF570, ZNF571, ZNF572, ZNF573, ZNF574, ZNF576, ZNF577, ZNF580, ZNF581, ZNF584, ZNF585B, ZNF586, ZNF587,
ZNF589, ZNF592, ZNF593, ZNF595, ZNF596, ZNF598, ZNF599, ZNF600, ZNF606, ZNF606-AS1, ZNF607, ZNF615, ZNF616, ZNF621, ZNF622, ZNF623, ZNF625, ZNF626, ZNF627, ZNF628, ZNF638, ZNF639, ZNF641, ZNF644, ZNF649,
ZNF649-AS1, ZNF652, ZNF652-AS1, ZNF653, ZNF655, ZNF669, ZNF670, ZNF670-ZNF695, ZNF672, ZNF675, ZNF678, ZNF680, ZNF681, ZNF684, ZNF687, ZNF687-AS1, ZNF688, ZNF689, ZNF69, ZNF691, ZNF691-DT, ZNF692, ZNF692-DT, ZNF696, ZNF7,
ZNF700, ZNF701, ZNF703, ZNF704, ZNF706, ZNF708, ZNF709, ZNF71, ZNF710, ZNF711, ZNF714, ZNF721, ZNF740, ZNF746, ZNF747, ZNF747-DT, ZNF749, ZNF75A, ZNF75D, ZNF76, ZNF761, ZNF765, ZNF766, ZNF767P, ZNF768,
ZNF77, ZNF770, ZNF771, ZNF772, ZNF773, ZNF775, ZNF775-AS1, ZNF776, ZNF778, ZNF778-DT, ZNF780A, ZNF782, ZNF783, ZNF784, ZNF786, ZNF787, ZNF789, ZNF79, ZNF791, ZNF792, ZNF8-DT, ZNF800, ZNF816, ZNF816-ZNF321P, ZNF818P,
ZNF821, ZNF823, ZNF827, ZNF839, ZNF841, ZNF843, ZNF852, ZNF862, ZNF865, ZNF875, ZNF878, ZNF891, ZNF892, ZNF91, ZNF92, ZNFX1, ZNHIT1, ZNHIT2, ZNHIT3, ZNHIT6, ZNRF1, ZNRF2, ZNRF3, ZPR1, ZRANB2,
ZRANB2-DT, ZRSR2, ZSCAN10, ZSCAN12, ZSCAN16, ZSCAN16-AS1, ZSCAN2, ZSCAN21, ZSCAN25, ZSCAN26, ZSCAN29, ZSCAN31, ZSCAN32, ZSCAN9, ZSWIM1, ZSWIM2, ZSWIM3, ZSWIM4, ZSWIM6, ZSWIM7, ZSWIM8, ZUP1, ZWILCH, ZXDC, ZYX,
ZZEF1, ZZZ3

Factor: CEBPD (CCAAT enhancer binding protein delta)
